microRNA set: cellular response to inorganic substance (GO:0071241)
Species: Homo sapiens
Database: miEAA, GO Annotations indirect mature

microRNAs (1):
- hsa-miR-320a-3p
